# Glycogen storage disease type 12

Organism: Homo sapiens
Source: Enrichr library Rare Diseases AutoRIF Gene Lists
Set type: genes associated with a disease
Resource: https://amp.pharm.mssm.edu/geneshot/

Genes (106):
AFM, CD4, BAD, PCNA, IDE, CCS, AMPD1, IARS1, LOX, SACS, SLC37A4, RAC1, CBLC, APOE, PHKA2, TNF, TOX, KCNJ2, ACTN3, KLF4, ELANE, AGL, HP, INS, LPL,
IGF2, PRKCE, PTK2, PRKCQ, PYGL, IGF2R, BAX, ABR, PYGB, MPI, PPARGC1A, MTOR, PHKA1, KIT, GBE1, DBP, CGA, LAT, GAA, LAMP2, PGM1, SLC2A4, TG, ABO, CA2,
CASP3, PYGM, MTM1, CBLIF, GYS2, APOC2, MAK, CPT2, PIP, MIP, POLE, PRKAG2, PAH, G6PD, IGF1, IRS1, SLC16A4, PHKB, LTB4R, DMD, MFRP, APOB, G6PC1, EPM2A, CD19,
MSN, CD14, SCN4A, PHKG2, CTRL, SLC2A1, OMD, RBCK1, PGC, REN, SOX2, SMPD1, NUCLEOLIN, ATP2A1, PPL, CFTR, BCR, RPE, C5, ACE, M6PR, FEV, APOD, MPL, GAN,
PKHD1, MYC, PGAM2, CD36, SLC2A2, TRIB3
